Gene set: PMC5682285-41467 2017 1744 MOESM8 ESM.xlsx-Increased In Both CSDE1 KD hESC-gene Id AR
Species: Homo sapiens
Database: Enrichr library Rummagene transcription factors
Study: PMC5682285
Set type: gene sets mined from supplementary tables of open-access papers
Resource: https://rummagene.com/

Genes (564):
A1BG, ABCD1, ACO1, ACTA2, ACTR1A, ADAMTS12, ADAMTS15, ADAMTS8, ADAMTSL2, ADCY2, ADD2, ADGRB1, ADGRL3, ADGRL4, ADM, ADPRS, ADRA1D, AEBP1, AGO1, AGPAT3, AHSP, AIF1, AKNA, AKR1C1, AKR1C2,
AKR1C3, AKR1C4, AKT3, AMIGO2, AMOTL1, ANKRD1, ANKRD52, ANTXR2, AP1M1, APCDD1, APH1A, APLN, APLNR, APOL1, APOL2, ARAP3, ARC, ARHGDIA, ARPC5L, ASB13, ASXL1, ATCAY, ATP1B2, B3GALT5, B3GALT6,
B3GAT1, B3GNT7, BAP1, BBLN, BCAS3, BCHE, BCL6B, BCL7C, BET1L, BEX1, BEX2, BGN, BHLHE40, BHLHE41, BRINP1, C1QL2, C1QTNF6, C2CD4B, CA14, CABIN1, CABLES1, CALB1, CAMK2D, CAMK2N1, CAMK2N2,
CARD11, CBR3, CCDC85B, CCM2, CCN2, CCND2, CCNJL, CD248, CDC42BPA, CDC42EP1, CDC42EP2, CDH10, CDH2, CDR2L, CEBPD, CENPB, CER1, CHCHD2, CHCHD2P9, CHGA, CHST2, CHST7, CLIP2, CMTM3, CNFN,
CNN1, CNTFR, COL1A2, COL23A1, COL2A1, COL5A1, COL5A2, COL8A1, COL9A2, COLGALT2, CORO2B, CPNE2, CPQ, CPXM1, CRABP1, CRTC3, CRYBA4, CRYBB1, CSF1, CSNK1D, CSPG4, CTIF, CTSK, CUX1, CXXC5,
CYGB, CYP27A1, CYRIA, DAB2IP, DACT1, DAPK3, DCHS1, DEXI, DISP1, DNAJB5, DPEP1, DRAXIN, DUSP16, DUSP5, DUSP6, DYSF, E2F1, EFNB1, ELK3, ELMO1, EMC10, EMILIN1, EMP3, EMX1, EPHA2,
EPHB3, ETNK2, ETV4, ETV5, ETV6, EVA1B, EXOSC4, EXT1, EXTL3, FABP7, FADD, FAM131B, FAM168B, FAM20C, FAM229B, FAM241B, FASN, FAT3, FBLIM1, FBLL1, FBN1, FBXL19, FEM1A, FGF18, FKBP10,
FLI1, FOCAD, FOSL1, FOXB1, FRMD4A, FSCN1, FZD2, GABRB3, GALM, GALNT10, GBX2, GDF15, GLT1D1, GLTP, GNA12, GNA14, GNG11, GNG2, GNG4, GPC6, GPR153, GPR161, GPR3, GRB10, GRM4,
GSN, GSTO1, GTF2E2, GYPC, H2AJ, HCN4, HDAC7, HGSNAT, HLA-DQB1, HLA-DQB2, HMOX1, HMX2, HRH2, HS3ST4, HSPB8, HTRA1, HTT, IER2, IER3, IER5, IGDCC3, IGFBP2, IGFBP4, IGFBP5, IGFBP7,
IKBKB, IL17RD, IMMP1L, INKA1, INPPL1, IP6K1, IQSEC1, IRF2BPL, ISLR, ISLR2, ITGA3, ITGA5, ITPKB, ITPRIP, JAKMIP2, JOSD1, JPH4, JUN, JUND, KAZALD1, KCNF1, KCNMB4, KCTD15, KCTD20, KIF1A,
KIFC3, KIRREL1, KLF11, KLHL4, KNDC1, L1TD1, LGALS1, LHFPL6, LIMD2, LIMK1, LPAR6, LRFN3, LRP10, LRP4, LRRC55, LRRN2, LSM10, LTB, MACROH2A1, MAD2L1BP, MAML1, MAML3, MAP1B, MAP3K11, MAP4,
MAP7D1, MARVELD1, MAST2, MCHR1, MCRIP1, MDFI, MED12, MED6, MEGF8, MFAP4, MGAT5B, MIEF1, MMP14, MMP17, MMP2, MMP25, MMP9, MOB3B, MRC2, MRPL57, MSN, MSRB2, MVB12B, MXD4, MYF6,
MYO1D, MYO9B, N4BP3, NCBP2AS2, NCOR2, NDRG1, NEFL, NEFM, NES, NFKBIE, NGF, NHSL2, NODAL, NPFFR2, NPPB, NPR1, NR6A1, NRP2, NTM, NTS, OAF, OBSCN, ODC1, OLIG1, OPN3,
OPRL1, ORAI2, OSCAR, P2RY1, P3H2, P3H4, PACS1, PALD1, PARD6A, PARVA, PCDHGC3, PCNX3, PCP4, PCYT1B, PDE4B, PDGFB, PDGFRB, PEA15, PEAK1, PEX6, PGBD5, PGLS, PGPEP1, PHC2, PHETA1,
PHLDA1, PIK3R2, PIK3R3, PIP4K2B, PIR, PKIA, PKNOX2, PLA2G4C, PLAU, PLEKHB2, PLEKHM2, PLEKHO1, PLIN2, PLXND1, PML, PPP1R14B, PPP1R18, PPP1R1A, PPP1R3F, PPP1R9B, PPP2R5B, PRAG1, PREX1, PROS1, PRRX2,
PSKH1, PSMC3, PTGFRN, PTN, PTX3, PVALB, PXDC1, R3HCC1, RAB22A, RAB31, RAB32, RAB3C, RABL6, RARA, RARRES2, RBM15B, RBM47, RDH8, REPIN1, REXO1, RGP1, RGS3, RHBDD2, RHOB, RHOH,
RIC8A, RIN1, RNF187, RNF212, RNF24, ROR2, RPIA, RPTOR, RRBP1, RSAD1, RTL5, S100A11, S100A13, S100A16, SAMD10, SAMD4B, SAP18, SARDH, SCAF1, SCAND1, SCRN2, SDC3, SDHAF1, SDSL, SELENOP,
SEMA3A, SEMA5B, SEMA6C, SEMA7A, SERPINE1, SERTAD1, SESN2, SF3B4, SFN, SFXN5, SGK1, SH2D3C, SH3PXD2B, SHANK3, SHISA3, SHROOM3, SIX6, SKA3, SLC12A7, SLC22A23, SLC2A14, SLC2A3, SLC35A4, SLC43A2, SLC66A2,
SLFN11, SLFN13, SMARCA4, SMIM1, SMIM3, SNN, SNPH, SOCS7, SOX3, SOX8, SOX9, SP5, SPATA20, SPATC1L, SPRED2, SPRY1, SPRY2, SPRY4, SPSB4, SPTSSB, SRGAP2, SRRD, SSC4D, ST3GAL2, ST6GALNAC5,
STAT5A, STEAP3, STK40, STMN3, STON2, STRA6, SULF1, SVIL, SYP, SYT11, TAOK2, TBC1D16, TCERG1L, TENM3, TEP1, TESK1, TFE3, TFF3, TFPI2, TGFBI, THY1, TICRR, TLE1, TLL2, TLNRD1,
TM4SF1, TMEM151B, TMEM160, TMEM63A, TNFAIP1, TNFRSF10A, TNFRSF10B, TNFRSF10C, TNFRSF10D, TNIK, TOLLIP, TOM1, TOMM34, TOMM40L, TP53, TPBGL, TPGS1, TPST2, TRIB1, TRIB2, TRIB3, TRIM56, TSHZ3, TTC9, TWIST2,
UBA7, UBALD2, ULK1, UNC13A, UROD, USP3, USP54, UST, VAMP3, VAMP5, VASH1, VCP, VGF, VIM, VPS28, VSTM2L, VWA5A, VWC2, WBP1L, WDR86, WHAMM, WHRN, WNT5B, WSCD1, ZBTB40,
ZCCHC3, ZDHHC14, ZDHHC22, ZHX2, ZNF282, ZNF341, ZNF398, ZNF467, ZNF557, ZNF558, ZNF629, ZNF672, ZNF787, ZYX
